positive regulation of respiratory gaseous exchange
Macaca mulatta, Gene Ontology annotations

Any process that activates or increases the frequency, rate or extent of respiratory gaseous exchange.

Identifier: GO:1903942
Synonyms: up regulation of respiratory gaseous exchange; up-regulation of respiratory gaseous exchange; upregulation of respiratory gaseous exchange
Parent terms: is a regulation of respiratory gaseous exchange; is a positive regulation of multicellular organismal process
Regulates: positively regulates respiratory gaseous exchange by respiratory system
Aspect: biological process
Evidence codes: IEA electronic annotation

Genes annotated directly: involved in, IEA (4):
- GRP (gastrin releasing peptide)
- GRPR (gastrin releasing peptide receptor)
- NMB (neuromedin B)
- NMBR (neuromedin B receptor)
